Organism: Homo sapiens
Source: Probes & Drugs

Targets (7):
- ADRA2C (adrenoceptor alpha 2C): cellular pActivity 5.55
- ADRB1 (adrenoceptor beta 1): cellular pActivity 7.11
- DRD3 (dopamine receptor D3): biochemical pActivity 6.68; cellular pActivity 7.24
- HTR1A (5-hydroxytryptamine receptor 1A): cellular pActivity 5.68
- HTR2B (5-hydroxytryptamine receptor 2B): cellular pActivity 5.7
- SIGMAR1 (sigma receptor chaperone 1): biochemical pActivity 6.42
- TMEM97 (transmembrane protein 97): biochemical pActivity 5.56

Compound: ML417
